Organism: Mus musculus
Source: Alliance of Genome Resources curated wild-type expression
Aspect: anatomical structure

Genes expressed here (9):
- Dcn (decorin): (TS28, RNA in situ)
- Olfml3 (olfactomedin-like 3): (TS28, RNA in situ)
- Prokr1 (prokineticin receptor 1): (TS28, RNA in situ)
- Cfh (complement component factor h): (TS28, RNA in situ)
- Col6a1 (collagen, type VI, alpha 1): (TS28, RNA in situ)
- Mgp (matrix Gla protein): (TS28, RNA in situ)
- Loxl2 (lysyl oxidase-like 2): (TS28, RNA in situ)
- Ifit1 (interferon-induced protein with tetratricopeptide repeats 1): (TS28, RNA in situ)
- Actc1 (actin, alpha, cardiac muscle 1): (TS28, RNA in situ)

Structure: peritubular fibroblasts of cortex
Identifier: EMAPA:31424
Parent terms: part of renal cortical fibroblasts
